Organism: Gallus gallus
Source: Gene Ontology annotations
Aspect: biological process
Evidence codes: IEA electronic annotation

Genes annotated directly (1):
- FOXJ1 (forkhead box J1): involved in, IEA

GO term: central tolerance induction
Tolerance induction in the central lymphoid organs: the thymus and bone marrow.
Identifier: GO:0002508
Parent terms: is a tolerance induction
